mitochondrial complex IV deficiency nuclear type 16
Mus musculus, Alliance of Genome Resources disease annotations

A COX deficiency, benign infantile mitochondrial myopathy that has material basis in homozygous mutation in the COX4I1 gene on chromosome 16q24.1.

Identifier: DOID:0070501
Synonyms: COX4I1-RELATED CONDITION; MC4DN16
Parent terms: is a autosomal recessive disease; is a COX deficiency, benign infantile mitochondrial myopathy
Evidence codes: IEA electronic annotation

Associated genes (1):
- Cox4i1 (cytochrome c oxidase subunit 4I1): implicated via orthology, IEA based on COX4I1 (Hsa)
